GO term: 5'-(N(7)-methyl 5'-triphosphoguanosine)-[mRNA] diphosphatase activity
Species: Macaca mulatta
Database: Gene Ontology annotations
Description: Catalysis of the reaction: a 5'-end (N2,N2,N7-trimethyl 5'-triphosphoguanosine)-ribonucleoside in mRNA + H2O = a 5'-end diphospho-ribonucleoside in mRNA + 2 H+ + N7-methyl-GMP. Can also use (N7-methyl 5'-triphosphoguanosine)-ribonucleoside in mRNA as a substrate.
Identifier: GO:0140932
Synonyms: m(7)GpppN m(7)GMP phosphohydrolase activity; m(7)GpppX diphosphatase activity; m(7)GpppX pyrophosphatase activity
Parent terms: is a pyrophosphatase activity
Aspect: molecular function
Evidence codes: IEA electronic annotation

Genes annotated directly (1):
- DCPS (decapping enzyme, scavenger): enables, IEA
